Relations of Homo sapiens PDXDC2P in curated interaction databases, through Pathway Commons

PDXDC2P interacts with ACVRL1 (IntAct/BioGRID) [PMID 28514442, 33961781]; ALOX5 (IntAct/BioGRID) [PMID 28514442, 33961781]; BRF2 (IntAct) [PMID 17353931]; GGT1 (BioGRID) [PMID 33961781]; GZMH (BioGRID) [PMID 33961781]; HTRA2 (BioGRID) [PMID 17266347]; KLHL20 (IntAct/BioGRID) [PMID 26186194, 28514442, 33961781]; MOV10 (BioGRID) [PMID 22658674]; OSTM1 (BioGRID) [PMID 33961781]; PDXDC1 (BioGRID) [PMID 33961781]; PLEKHA4 (BioGRID) [PMID 31091453]; TBXA2R (BioGRID) [PMID 33961781]; VIPR2 (BioGRID) [PMID 33961781].